meiosis II
Saccharomyces cerevisiae S288C, Gene Ontology annotations

The second nuclear division of meiosis, in which the two chromatids in each chromosome are separated, resulting in four daughter nuclei from the two nuclei produced in meiosis II.

Identifier: GO:0007135
Synonyms: meiosis II nuclear division
Parent terms: is a meiosis II cell cycle process; is a meiotic nuclear division
Child terms with annotated genes: meiotic sister chromatid segregation (9)
Aspect: biological process
Evidence codes: IDA direct assay; IMP mutant phenotype

Genes annotated directly (2):
- CLB3 (B-type cyclin CLB3): involved in, IDA PMID:18423199
- ESP1 (separase): involved in, IDA PMID:11081626; IMP PMID:11081626

Further genes annotated to more specific terms (9):
KIP3, RDH54, CIN8, IRC15, MMS22, CSM1, IPL1, SGO1, IML3
